hsa00830 Retinol metabolism
Homo sapiens, miEAA, miRWalk Pathways mature

microRNAs (33):
- hsa-let-7b-5p
- hsa-let-7e-5p
- hsa-miR-103a-3p
- hsa-miR-106a-5p
- hsa-miR-106b-5p
- hsa-miR-107
- hsa-miR-10a-5p
- hsa-miR-124-3p
- hsa-miR-125b-5p
- hsa-miR-130b-3p
- hsa-miR-132-3p
- hsa-miR-142-3p
- hsa-miR-155-5p
- hsa-miR-16-5p
- hsa-miR-181d-5p
- hsa-miR-183-5p
- hsa-miR-193b-3p
- hsa-miR-196a-5p
- hsa-miR-19b-3p
- hsa-miR-21-5p
- hsa-miR-26b-5p
- hsa-miR-27b-3p
- hsa-miR-296-3p
- hsa-miR-30a-5p
- hsa-miR-32-5p
- hsa-miR-335-5p
- hsa-miR-34a-5p
- hsa-miR-375-3p
- hsa-miR-484
- hsa-miR-590-3p
- hsa-miR-615-3p
- hsa-miR-7-5p
- hsa-miR-92a-3p
